Term: ICD10:Q1
Species: Homo sapiens
Database: DISEASES (Jensen lab), knowledge channel; confidence from 1 to 5

Genes annotated directly: confidence 5, MedlinePlus (35):
ALX1 ATOH7 BMP7 C12orf57 CHD7 COL4A1 COX7B CRYAA CRYBA4 FNBP4 FOXE3 FRAS1 GJA1 GJA8 GLI2 KMT2D LRP5 MAF NDP NDUFB11 NHS PAX6 PITX3 PORCN PQBP1
PXDN RAB3GAP1 RERE RPGRIP1L SALL1 SALL4 TBC1D32 TFAP2A TMX3 YAP1

Genes annotated directly: confidence 4, UniProtKB-KW (4):
FZD5, CAPN15, NUP188, SNX3

Genes annotated directly: confidence 5, MedlinePlus | confidence 4, UniProtKB-KW (27):
ABCB6, ALDH1A3, BCOR, BMP4, GDF3, GDF6, HCCS, HMGB3, HMX1, MAB21L2, MFRP, MITF, NAA10, OTX2, PRSS56, RARB, RAX, RBP4, SHH, SIX6, SMCHD1, SMOC1, SOX2, STRA6, TENM3,
VAX1, VSX2
